# positive regulation of proteolysis involved in cellular protein catabolic process

Organism: Homo sapiens
Source: miEAA, miRPathDB GO Biological process mature

microRNAs (7):
- hsa-miR-144-3p
- hsa-miR-21-5p
- hsa-miR-100-5p
- hsa-miR-155-5p
- hsa-miR-1180-3p
- hsa-miR-16-5p
- hsa-miR-29a-3p
